# LIN28B (lin-28 RNA binding posttranscriptional regulator B)

Organism: Homo sapiens
Source: ChEA3 tissue library, colon
Content: genes co-expressed with the factor in samples of this tissue

Co-expressed genes (300):
TRIM71, PHYHIPL, IGF2BP1, RHEBP1, SOAT2, SALL4, ARID3A, QPRT, RAB3C, PRODH, PRSS3P2, FABP7, PGBD5, GPC3, SLC2A14, CAMKV, VANGL2, NKAIN4, TTR, HOXB1, GABRR1, SEZ6L2, ERP27, IGDCC3, MARCHF11,
CHRNA4, CRABP1, RFX4, PRTG, AC104131.1, NNAT, NHLH2, AC007325.2, MSI1, CXXC4, POU4F1, LRRN1, SERPINA4, GRIA2, DPYSL5, GDAP1L1, LGSN, NEUROD4, DCC, UNC93A, C6orf118, RCOR2, VSTM2B, PKP4P1, SYCP2,
ARK2C, NEUROG1, SLC6A5, HSD17B14, HILPDA, MAGED4B, SPSB4, CHST9, SLIT1, NAALAD2, RP11-573G6.2, IGFBPL1, ASTN1, NCAN, AKR1D1, OR5AM1P, STMN4, RND2, GPC2, RP11-78F17.3, LCN15, PPFIA4, KIF1A, RHBDL3, ADGRA1,
MAGEL2, F7, APOM, INA, PLA2G12B, RGMA, DCX, LIPC, CFC1, HPN, DLL3, TLCD3B, FNDC5, LGALS14, PLPPR3, P2RX3, CELF3, CNTN2, KIF5C, SALL2, FAM181A, BTBD17, RPS15AP5, PRMT8, MEX3A,
CPN1, KIF5A, GLDC, TMEM207, EFNB3, LRP2, GSTA2, CRMP1, AFP, TTYH1, ASIC4, ENO2, HAVCR1, ECEL1, GDI2P1, PPP1R17, HIC2, RPEL1, OXT, DBX2, ELAVL3, PHF21B, ST8SIA2, BSN, MAP6,
SEMA5B, CDH20, AHSG, TMEM151B, SCRT1, F10, SMLR1, TUBB2B, RP11-85G20.1, POU6F2, SCRT2, CTNND2, TMPRSS6, SLC7A7, FAM131B, DPYSL4, UPK1B, NHLH1, GDF3, NSG2, GNRH2, NKAIN1, LAMA1, CCDC184, MAP2,
FBXO2, SOX11, AC008427.2, RP3-407E4.2, NPPB, SULT1E1, IRX1, TMEM196, LAMP5, SLC17A6, SOHLH1, GAS2, SEPTIN7P8, RP1-228P16.7, CTD-2235C13.1, GREB1, LRRC55, RP11-7G12.1, SOX3, RPL31P50, CTD-2315A10.1, C12orf56, GNG3, HNRNPA1P3, APC2,
TFEC, PCDHB2, PLAGL2, ERBB4, AC007016.3, SLC1A2, SLC32A1, CACNG7, PAX6, APLP1, XXBAC-B444P24.10, FGFBP3, PKD2L1, BNIP3, RP5-1107A17.2, CELSR2, RPL12P43, GRIA1, RPS20P24, TAGLN3, STMN2, ERICH4, SDR16C6P, MEGF10, ATP5MFP6,
TVP23CP2, LRRC4B, AC013404.1, RPL31P61, LL22NC03-24A12.9, TPRKBP1, RPL7P22, RP11-83M16.1, SLITRK1, GLULP4, PCYT1B, AC104978.1, CYCSP1, RP11-687F6.4, CRYGC, PRSS1, ATCAY, SEPTIN3, CERS1, EIF1P2, RPS18P6, SDK2, ATP5MC1P5, WNT7A, CEL,
BUD31P2, EEF1GP7, CTD-2302E22.1, COX6CP16, DNMT3L, NELL1, RP5-1097F14.1, RP1-169I5.4, RP4-631H13.5, RPS6P7, AC104651.2, CYCSP4, PCBP4, RPL7AP38, HIGD1AP14, AC007386.3, RBMXP1, PPIAP21, RP1-107N3.2, RP11-10F11.2, RP11-188I24.1, RP4-612C19.1, IGLON5, OTP, H2AZP3,
PLEKHG4B, H2AC2P, HMGN2P32, RP11-444B24.2, PNMA8A, CLDN1, RP11-44N12.4, H2AZP5, CYMP, PRR13P7, RP11-371E8.2, AC004069.1, DSTNP4, RPSAP32, ZNF679, RP11-328J14.2, RP11-96J19.1, CTC-559E9.9, SLC25A5P9, RP11-61F5.1, RPS4XP23, OTX2, APOA1, RP11-157L10.1, NEUROG2,
TPT1P14, RP11-407P15.2, DRD2, AC073135.2, RP11-339A11.1, CTAGE13P, KRT17P8, TUBAP4, SLC7A10, RPL7P36, CTD-3214H19.12, SLC22A9, RGN, PTPRZ1, SLCO4C1, RARS1P1, HMGN2P23, BDP1P, MSMB, RP13-383K5.4, RP11-123J14.1, PON3, RPL30P14, RP11-4M23.4, GSTA7P
